# GOBP_REGULATION_OF_MRNA_METABOLIC_PROCESS

Organism: Mus musculus
Source: MSigDB 2026.2.Mm, GO biological process

regulation of mRNA metabolic process

Members (347):
A1cf, Acin1, Adam3, Adarb1, Adarb2, Ago1, Ago2, Ago3, Ahcyl1, Akr1c6, Alkbh5, Angel2, Apex1, Apobec1, Arb2a, Arglu1, Arid5a, Axin2, Bag4, Banp, Boll, Brf1, Btg2, C1qbp, Cacng7,
Calcr, Caprin1, Carhsp1, Casc3, Ccnb1, Ccnl1, Ccnl2, Cdc73, Cdk11b, Cdk9, Celf1, Celf2, Celf3, Celf4, Celf5, Celf6, Cfap161, Cirbp, CK137956, Clns1a, Clp1, Cnot1, Cnot2, Cnot3, Cnot4,
Cnot6, Cnot6l, Cnot7, Cnot8, Cnot9, Cpeb1, Cpeb3, Cryz, Csdc2, Csde1, Cstf1, Cstf2, Cstf3, Cul4a, Dazap1, Dazl, Dcaf12, Dcp1a, Dcp1b, Dcp2, Dcps, Ddx17, Ddx43, Ddx5, Dhx34,
Dhx36, Dhx9, Dicer1, Dis3l2, Dnd1, Dyrk1a, E2f1, Eif1, Eif4a3, Eif4a3l1, Eif4a3l2, Eif4enif1, Elavl1, Elavl4, Epha4, Exosc10, Fam76b, Fastk, Fastkd1, Fastkd2, Fastkd3, Fastkd5, Fbll1, Fip1l1, Fmr1,
Fto, Fus, Fxr1, Fxr2, Gdnf, Gigyf2, Gm7324, Gtpbp1, Gtsf1, H1f2, H1f3, Hdac7, Helz, Hmx2, Hnrnpa0, Hnrnpa1, Hnrnpa2b1, Hnrnpab, Hnrnpc, Hnrnpd, Hnrnpk, Hnrnpl, Hnrnpu, Hspa8, Igf2bp1,
Igf2bp2, Igf2bp3, Ikbke, Iws1, Jak2, Jmjd6, Kat8, Khdrbs1, Khdrbs2, Khdrbs3, Khnyn, Khsrp, L1td1, Larp1, Larp4b, Larp7, Lmntd2, Lrpprc, Lsm1, Magoh, Magohb, Mapk8, Mapk9, Mapkapk2, Mbnl1,
Mbnl2, Meioc, Mettl14, Mettl16, Mettl3, Mex3d, Mir144, Mir196a-1, Mir196a-2, Mir196b, Mir451a, Mir451b, Mir466l, Mir7578, Mlh1, Mov10, Mtor, Myd88, Myod1, Nanos1, Nanos2, Nanos3, Nbas, Ncbp1, Ncbp2,
Nicol1, Noct, Nova1, Nova2, Npm1, Nrde2, Nsrp1, Nup98, Nynrin, Obi1, Pabpc1, Pabpc2, Pabpc4, Pabpn1, Pabpn1l, Paip1, Pan2, Pan3, Parn, Patl1, Patl2, Pcbp4, Pcf11, Pde12, Pias4,
Piwil1, Piwil2, Piwil4, Pkp1, Pkp3, Plekhn1, Pnldc1, Pnpt1, Prdx6, Prdx6b, Prmt5, Prpf19, Prr5l, Prrc2a, Prrc2b, Ptbp1, Ptbp3, Ptcd2, Puf60, Pum1, Pum2, Qki, Rbfox1, Rbfox2, Rbfox3,
Rbm10, Rbm11, Rbm14, Rbm15, Rbm15b, Rbm20, Rbm24, Rbm25, Rbm33, Rbm38, Rbm39, Rbm4, Rbm42, Rbm46, Rbm47, Rbm4b, Rbm5, Rbm7, Rbm8a, Rbmx, Rbmxl1, Rbpms, Rbpms2, Rbx1, Rc3h1,
Rc3h2, Rest, Rida, Rnasel, Rnps1, Rock1, Rock2, Rps6kb1, Safb, Samd4, Samd4b, Sap18, Sap30bp, Scgb1a1, Secisbp2, Senp1, Sfswap, Slc11a1, Slc39a5, Slirp, Smu1, Snrnp70, Snw1, Son, Srpk1,
Srpk2, Srpk3, Srrm1, Srrm4, Srsf1, Srsf10, Srsf12, Srsf2, Srsf3, Srsf4, Srsf5, Srsf6, Srsf7, Srsf9, Stat3, Syncrip, Taf15, Tardbp, Tbrg4, Tent4a, Tent4b, Tent5a, Tent5b, Tent5c, Tent5d,
Thrap3, Thumpd2, Tia1, Tial1, Tirap, Tnrc6a, Tnrc6b, Tnrc6c, Tob1, Tra2a, Tra2b, Traf2, Traf3ip2, Traf5, Trim71, Ttc5, Tut1, Tut4, Tut7, U2af2, Upf1, Upf3a, Upf3b, Vegfa, Vim,
Vip, Wdr77, Wtap, Ybx1, Ybx2, Ythdc1, Ythdf1, Ythdf2, Ythdf3, Zar1, Zbtb7a, Zc3h12a, Zc3h12b, Zc3h12c, Zc3h12d, Zc3h14, Zc3hav1, Zfp36, Zfp36l1, Zfp36l2, Zfp36l3, Zfp64

Exact source: GO:1903311
